Phenotype: pheromone sensitivity: abnormal
Species: Saccharomyces cerevisiae S288C
Database: Saccharomyces Genome Database phenotype annotations
Description: Sensitivity to mating pheromones produced by cells of the opposite mating type.

Genes whose perturbation gives this phenotype (9):
- FAR10 (Far10p): null, classical genetics, mutants display abnormal pheromone induced arrest yet have intact signal transduction (FUS1 inductio PMID:12588993
- CLN3 (cyclin CLN3): activation, classical genetics PMID:3062366
- FAR7 (Far7p): null, classical genetics, mutants display abnormal pheromone induced arrest yet have intact signal transduction (FUS1 inductio PMID:12588993
- FAR8 (Far8p): null, classical genetics, mutants display abnormal pheromone induced arrest yet have intact signal transduction (FUS1 inductio PMID:12588993
- FAR3 (Far3p): null, classical genetics, mutants arrest transiently but recover more rapidly in the presence of alpha factor, yet have intact PMID:12588993
- VPS64 (Vps64p): null, classical genetics, mutants display abnormal pheromone induced arrest yet have intact signal transduction (FUS1 inductio PMID:12588993
- FAR11 (Far11p): null, classical genetics, mutants display abnormal pheromone induced arrest yet have intact signal transduction (FUS1 inductio PMID:12588993
- STE18 (Ste18p): unspecified, classical genetics, supersensitive (bar1 sst2) mutant background; cells treated , increased sensitivity when treated with low levels of alpha factor and decreased sensitivity when tr PMID:3151178
- FAR1 (cyclin-dependent protein serine/threonine kinase inhibiting protein FAR1): null, classical genetics, mutants unable to arrest in the presence of alpha factor yet have intact signal transduction (FUS1 i PMID:12588993
